Organism: Homo sapiens
Source: DIANA-TarBase v9

Targets supported by HITS-CLIP (536):
ABCG1, ABR, ACAD9, ACLY, ACTR1A, ADAR, AFDN, AFTPH, AGBL5, AKAP10, AKAP9, ANKAR, ANO4, APBB3, APOLD1, APP, ARF1, ARFGEF1, ARFIP2, ARGLU1, ARHGAP10, ARHGAP39, ARHGEF11, ARHGEF7, ARID2,
ARL1, ARSB, ASH1L, ASXL3, ATG2B, ATL2, ATM, ATP1A2, ATP2B1, BABAM2, BAG3, BAHCC1, BANF1, BCL2L2, BCL7B, BCLAF1, BCR, BICD2, BIRC6, BLTP2, BRD3, BSN, C2orf80, C3orf70, C7orf25,
CACNA1E, CADPS2, CCDC86, CCDC88A, CCNT2, CCT8, CDC16, CDC42BPA, CDC42BPB, CDC50A, CDC5L, CDK6, CELSR2, CENPF, CEP57, CHD1, CHD8, CHML, CHMP7, CIAO1, CKAP5, CKMT1A, CKMT1B, CLASP1, CLASP2,
CLEC16A, CNKSR2, CNOT3, CNTF, CNTN1, COPA, CORO2B, CPSF6, CREBBP, CRNKL1, CSNK1G1, CSPG4, CTDP1, CTNND2, CUX1, CXorf38, CYLD, DAAM2, DAPK3, DCBLD2, DCP2, DCUN1D5, DDX3Y, DDX47, DEK,
DEMA1, DGAT2, DGKB, DHX9, DLGAP1, DMD, DMXL1, DMXL2, DNAAF9, DNAJC18, DNM1, DNM1L, DNM3, DOCK10, DOCK3, DOCK7, DR1, DYNC1H1, DYSF, ECE1, ECPAS, EEIG2, EFCAB11, EIF3A, EIF3J,
EIF4B, EIF5A, EIF5B, ELAPOR2, ELOB, ELOVL5, ENAH, ENDOG, ENSG00000214265, ENSG00000256500, ENSG00000256646, ENSG00000273167, ENSG00000282034, ENSG00000283761, ENSG00000284461, ENSG00000285897, ENTPD6, EP300, EPHA5, EXOC4, EXOC6B, EXOC8, FAM107B, FAM32A, FAT3,
FEM1C, FGFR1OP2, FLNA, FLNB, FMNL2, FNBP1, FOXJ3, FRAS1, FRY, GABARAP, GAPVD1, GCN1, GINM1, GLO1, GLRX2, GNAL, GNAQ, GNAS, GOLGB1, GREB1, GRHL2, GRIA2, GRIN1, GRM5, GSAP,
GSPT1, GSPT2, GTF2H4, HACL2, HDLBP, HERC1, HEY1, HIPK3, HMGCS1, HNMT, HNRNPA3, HNRNPR, HP1BP3, HSPA4, HTATIP2, HTT, HUWE1, HYCC2, IDE, IGBP1, IGF1R, ILK, INA, INO80D, INPP4A,
INPP5A, IPO7, IQSEC1, ITGA7, ITM2C, ITPR2, ITPRIPL2, JARID2, JDP2, JUND, KAT2B, KCNAB1, KCNC2, KCNH1, KCNJ9, KCTD12, KCTD16, KCTD6, KIAA0232, KIAA1549L, KICS2, KIDINS220, KIF13B, KIF16B, KIF1B,
KIF26A, KIF2C, KIF5A, KLF6, KLF9, KLHL2, KLHL24, KLHL7, KPNB1, KRT19, LIN7B, LMNB1, LMO4, LMTK3, LPCAT2, LRCH1, LRFN5, LRP1, LRRC4, LRRN1, LTN1, LUC7L3, MACF1, MADD, MAEA,
MAOB, MAP1S, MAP3K9, MAPK8IP2, MAPRE2, MARCKS, MARK2, MAT2B, MCM5, MCM9, MDM4, MDN1, MED24, MEF2A, METTL3, MGAT5, MICALL1, MIGA2, MLLT10, MMGT1, MNAT1, MT-CYB, MTHFD1, MTREX, MTSS1,
MVP, MYH11, MYO9A, MYOF, NAT10, NAV2, NBEA, NCAPD2, NCOA6, NCOR2, NECAP1, NEMF, NFYB, NIPBL, NISCH, NIT1, NOMO3, NOS1AP, NOVA1, NPLOC4, NRIP1, NRP2, NSD3, NTRK3, NUMBL,
OAZ2, OGDH, OGT, OLA1, OLFM1, OLFM3, PAK1, PAPSS1, PBX3, PCDH17, PCDH19, PCLO, PDE1A, PDE4DIP, PDGFRB, PDS5A, PDS5B, PEG10, PHAF1, PHF12, PHF20L1, PHIP, PLCB4, PLCL1, PLD3,
PLEKHG3, PLEKHM2, PLS3, PLXDC1, PMS1, POGZ, PPARGC1B, PPDPF, PPP1R10, PPP1R9B, PPP2R5C, PPP4R4, PRDM2, PRDM4, PRKDC, PRRC2A, PSMA2, PTBP3, PTGR3, PTPRM, PURA, PUS7, QSER1, RAB14, RAB21,
RAB2B, RAB4A, RAB6B, RABGEF1, RABIF, RACK1, RALGAPA2, RASGRF1, RASGRP1, RASIP1, RASSF8, RB1CC1, RBM10, RBM23, RBMS1, REL, REV3L, RHOB, RHOC, RHPN1, RIC1, RNF10, RNF24, RPE, RPGRIP1L,
RPL35, RPL4, RPS3, RPS6KA5, RPS7, RRM2B, RRP1B, RSPRY1, RUSF1, SAE1, SALL1, SBF2, SBNO1, SCAMP3, SCN8A, SCRN1, SDC3, SEC13, SEC14L1, SEC31A, SEC61B, SEMA3E, SEMA6D, SEPTIN11, SET,
SETD1B, SF3B3, SHOC2, SHROOM2, SHROOM3, SHTN1, SLC12A5, SLC35A3, SLC35E1, SLC6A1, SLC6A17, SLC7A14, SLC9A1, SLC9B2, SLITRK4, SMAD2, SMG7, SMPD1, SNRNP200, SNRPN, SNX10, SNX3, SOCS4, SORL1, SP2,
SPATA13, SPEN, SPIN1, SPOPL, SPTBN1, SPTBN2, SRBD1, SRCAP, SRPK1, SRR, SRSF3, SS18L1, SSBP1, STAU1, STAU2, STIL, STX1B, SUPT16H, SUPT3H, SUPT4H1, SUPT6H, SVIL, SYNE1, SYNGAP1, SYP,
TAB3, TADA1, TAF1, TAGLN, TARS2, TASOR, TBC1D2B, TBC1D8B, TCP11L1, TEAD1, TENT4A, TEX10, TEX2, TFG, TGFBR1, THOC7, TLN1, TLN2, TMED2, TMED8, TMEM117, TMEM203, TMEM41A, TMX3, TNPO3,
TNRC6B, TOP1, TOPBP1, TPR, TRIM28, TRIP11, TTC21B, TTC7B, TUBA1B, TUBGCP3, TULP4, TYW5, UBE2B, UBE2K, UBE3A, UBE3B, UBFD1, UBQLN1, UBR4, UBXN6, UHMK1, USP32, USP33, VCP, VCPIP1,
VEZF1, VHL, VIRMA, VPS35, VPS36, VPS37A, VPS53, VPS54, WARS1, WDFY3, WWC1, XKR4, XKR8, XPC, XPO7, XPR1, YAP1, YWHAB, YWHAG, YWHAZ, ZBED6, ZBTB11, ZBTB20, ZBTB5, ZBTB7B,
ZC3H11A, ZC3H4, ZCCHC8, ZDHHC3, ZFHX3, ZFP91-CNTF, ZFR, ZHX1, ZMIZ1, ZNF319, ZNF787

Targets supported by HITS-CLIP, PAR-CLIP (17):
- ZNFX1 (zinc finger NFX1-type containing 1)
- UBE2D2 (ubiquitin conjugating enzyme E2 D2)
- ZNF24 (zinc finger protein 24)
- AP2A1 (adaptor related protein complex 2 subunit alpha 1)
- YPEL5 (yippee like 5)
- SF1 (splicing factor 1)
- IRF2BP1 (interferon regulatory factor 2 binding protein 1)
- MAP1B (microtubule associated protein 1B)
- E2F4 (E2F transcription factor 4)
- ZSWIM8 (zinc finger SWIM-type containing 8)
- OCRL (OCRL inositol polyphosphate-5-phosphatase)
- KIF1A (kinesin family member 1A)
- KMT2C (lysine methyltransferase 2C)
- AP2B1 (adaptor related protein complex 2 subunit beta 1)
- ARPC2 (actin related protein 2/3 complex subunit 2)
- GNB1 (G protein subunit beta 1)
- WIPI2 (WD repeat domain, phosphoinositide interacting 2)

Targets supported by HITS-CLIP, TRAP (1):
MYC

Targets supported by PAR-CLIP (165):
MSH6, DZIP1L, SRRM2, CSNK1D, TRAPPC2L, KPNA2, EHMT1, TMEM185B, TET3, TUBB4B, PSEN1, PLCG1, KIF1C, NFKBIA, RRM2, KIF13A, KRT81, CPSF7, TUBB, TDP2, ABTB3, DIAPH1, TSR1, MKI67, RIOX2,
PPP2R5E, PRPF38B, KHDC4, TNPO2, LOC128125822, SCML1, CTU1, NIBAN2, ZRANB1, LONP1, B4GALT3, SACS, PLK1, KMT2D, AGRN, FARP1, STX7, TGM2, LCP1, MAPDA, DVL1, CLDN4, SYNJ2, RNF25, DDX24,
U2SURP, EZR, SNRNP70, VCL, GNL3, PLD6, SMIM14, HDAC1, MACROD1, MECP2, FXYD5, IGF2BP2, CTNNBL1, DDX6, NCOR1, TRIB1, MAML2, LRRC58, VMA21, IMPDH2, DHCR7, DNMT1, HELZ, EPHA2, SREBF2,
AUP1, EIF4G1, RPL26, CDK1, DPP3, GEMIN5, HOXA13, EIF3B, PABPC1, NHERF1, AREL1, FSTL1, LRP3, STAG2, XRCC6, SMYD5, EIF4A1, PIWIL4, PIK3C2A, DDOST, BRIX1, RPS11, ZDHHC6, UTP18, LAMC3,
SETD5, AVL9, PGD, FASN, TUBGCP2, GRAMD1A, CAMSAP1, NOTCH2, CHD1L, TIMM50, UBTF, IGF2BP1, EEF2, PPRC1, REXO1, KDM6B, TM4SF1, MCM7, MTCL1, P4HB, HADH, PIP5K1A, RIF1, RUNX1T1, GALNT2,
SEMA7A, ANXA11, ALCAM, ARHGDIA, PGM2, NOMO1, NFIC, CALR, WNT3, HS2ST1, ACTN1, BCL11A, PRRC1, TJAP1, NEK5, NARS1, TET1, SIK3, NUP210, EIF2D, PLEC, PSMF1, HSP90AB1, UBR5, PLXNA1,
SLC7A1, NWD2, BAZ1B, RAB34, YWHAE, TCF20, CLDN7, AKT3, NUCLEOLIN, ETS2, RAB7A, MAP4, NRAS, JMJD8, SCYL1

microRNA: hsa-miR-516a-5p
